Cell type: Type I pneumocyte, Lung
Species: Mus musculus
Database: CellMarker 2.0
Cell Ontology: CL:0002062
Papers: Identification of two novel markers for alveolar epithelial type I and II cells. Biochemical and biophysical research communications 2004 (PMID 15184050) | Reconstructing lineage hierarchies of the distal lung epithelium using single-cell RNA-seq. Nature 2014 (PMID 24739965) | Expression of human carcinoembryonic antigen-related cell adhesion molecule 6 and alveolar progenitor cells in normal and injured lungs of transgenic mice. Physiological reports 2015 (PMID 26702074)
Tissue: Lung
Condition: normal

Marker genes (31):
- Malat1 (metastasis associated lung adenocarcinoma transcript 1 (non-coding RNA)): single-cell sequencing (PMID 24739965)
- Msn (moesin): single-cell sequencing (PMID 24739965)
- Hopx (HOP homeobox): single-cell sequencing (PMID 24739965)
- Col4a3 (collagen, type IV, alpha 3): single-cell sequencing (PMID 24739965)
- Cavin1 (caveolae associated 1): reported as Ptrf; single-cell sequencing (PMID 24739965)
- Rtkn2 (rhotekin 2): single-cell sequencing (PMID 24739965)
- P2X7: experiment (PMID 15184050)
- Tinagl1 (tubulointerstitial nephritis antigen-like 1): single-cell sequencing (PMID 24739965)
- Agrn (agrin): single-cell sequencing (PMID 24739965)
- Timp3 (tissue inhibitor of metalloproteinase 3): single-cell sequencing (PMID 24739965)
- Akap5 (A kinase anchor protein 5): single-cell sequencing (PMID 24739965)
- Vegfa (vascular endothelial growth factor A): single-cell sequencing (PMID 24739965)
- Ager (advanced glycosylation end product-specific receptor): single-cell sequencing (PMID 24739965)
- Ahnak (AHNAK nucleoprotein): single-cell sequencing (PMID 24739965)
- Lmo7 (LIM domain only 7): single-cell sequencing (PMID 24739965)
- Samhd1 (SAM domain and HD domain, 1): single-cell sequencing (PMID 24739965)
- Emp2 (epithelial membrane protein 2): single-cell sequencing (PMID 24739965)
- Aqp5 (aquaporin 5): single-cell sequencing (PMID 24739965)
- Pakap (paralemmin A kinase anchor protein): reported as Akap2; single-cell sequencing (PMID 24739965)
- Pmp22 (peripheral myelin protein 22): single-cell sequencing (PMID 24739965)
- Qki (quaking, KH domain containing RNA binding): single-cell sequencing (PMID 24739965)
- Clic5 (chloride intracellular channel 5): single-cell sequencing (PMID 24739965)
- Cavin2 (caveolae associated 2): reported as Sdpr; single-cell sequencing (PMID 24739965)
- Pdpn (podoplanin): reported as OTS-8; experiment (PMID 26702074); single-cell sequencing (PMID 24739965)
- Cav1 (caveolin 1, caveolae protein): single-cell sequencing (PMID 24739965)
- S100a6 (S100 calcium binding protein A6 (calcyclin)): single-cell sequencing (PMID 24739965)
- Sema3a (sema domain, immunoglobulin domain (Ig), short basic domain, secreted, (semaphorin) 3A): single-cell sequencing (PMID 24739965)
- Lgals3 (lectin, galactose binding, soluble 3): single-cell sequencing (PMID 24739965)
- Limch1 (LIM and calponin homology domains 1): single-cell sequencing (PMID 24739965)
- S100a14 (S100 calcium binding protein A14): single-cell sequencing (PMID 24739965)
- Dpysl2 (dihydropyrimidinase-like 2): single-cell sequencing (PMID 24739965)
